SSNA1
Homo sapiens, miEAA, miRTarBase mature

microRNAs (3):
hsa-miR-1-3p hsa-miR-124-3p hsa-miR-193b-3p
